Organism: Drosophila melanogaster
Source: Gene Ontology annotations
Aspect: molecular function
Evidence codes: IBA biological aspect of ancestor; IDA direct assay; IEA electronic annotation; IKR key residues; IMP mutant phenotype; ISS sequence or structural similarity; NAS non-traceable author statement

Genes annotated directly (7):
- otu (ovarian tumor): enables, IDA (has input CycA; part of negative regulation of ubiquitin-dependent protein catabolic process) PMID:28484036; IMP (part of protein K63-linked deubiquitination) PMID:30879902
- eIF3f1 (eukaryotic translation initiation factor 3 subunit f1): enables, IEA
- Usp12-46 (Ubiquitin-specific protease 12/46): enables, IDA (has input arr; part of positive regulation of canonical Wnt signaling pathway) PMID:37798281; IEA
- CG12231 (uncharacterized protein): enables, IBA
- CG3251 (uncharacterized protein): enables, ISS
- CG7222 (uncharacterized protein): enables, IBA
- Usp5 (Ubiquitin specific protease 5): enables, IDA PMID:26917723; IMP PMID:26917723

Shown not to apply (5):
- CG14402 (uncharacterized protein): enables, IKR PMID:36496440
- CG32436 (uncharacterized protein): enables, IKR PMID:36496440
- CG32462 (uncharacterized protein): enables, IKR PMID:36496440
- CG4669 (uncharacterized protein): enables, IKR PMID:36496440
- ms(3)76Cc (male sterile (3) 76Cc): enables, IKR PMID:36496440

Complexes and other annotated entities (1):
- USP46 deubiquitinase complex: enables, NAS PMID:37798281

Further genes annotated to more specific terms (39):
- caly (calypso)
- CG14142 (uncharacterized protein)
- CG2224 (uncharacterized protein)
- CG42529 (uncharacterized protein)
- CG4751 (uncharacterized protein)
- CG4968 (uncharacterized protein)
- CG7332 (uncharacterized protein)
- CG7857 (uncharacterized protein)
- CSN5 (COP9 signalosome subunit 5)
- CYLD (Cylindromatosis)
- Duba (Deubiquitinating enzyme A)
- DUBAI (Deubiquitinating apoptotic inhibitor)
- ec (echinus)
- eIF3f2 (eukaryotic translation initiation factor 3 subunit f2)
- eIF3h (eukaryotic translation initiation factor 3 subunit h)
- faf (fat facets)
- Josd (Josephin domain containing)
- not (non-stop)
- puf (puffyeye)
- Rpn11 (Regulatory particle non-ATPase 11)
- scny (scrawny)
- trbd (trabid)
- Uch (Ubiquitin carboxy-terminal hydrolase)
- Uch-L5 (Ubiquitin carboxy-terminal hydrolase L5)
- Uch-L5R (Uch-L5-related)
- Usp1 (Ubiquitin specific protease 1)
- Usp10 (Ubiquitin specific protease 10)
- Usp14 (Ubiquitin specific protease 14)
- Usp15-31 (Ubiquitin specific protease 15/31)
- Usp16-45 (Ubiquitin specific protease 16/45)
- Usp2 (Ubiquitin specific protease 2)
- Usp20-33 (Ubiquitin specific protease 20/33)
- Usp30 (Ubiquitin specific protease 30)
- Usp32 (Ubiquitin specific protease 32)
- Usp47 (Ubiquitin specific protease 47)
- Usp7 (Ubiquitin-specific protease 7)
- Usp8 (Ubiquitin specific protease 8)
- Vtld
- Yod1

GO term: deubiquitinase activity
An isopeptidase activity that cleaves ubiquitin from a target protein to which it is conjugated.
Identifier: GO:0101005
Synonyms: ubiquitinyl hydrolase activity
Parent terms: is a ubiquitin-like protein peptidase activity
Child terms with annotated genes: cysteine-type deubiquitinase activity (37); K63-linked deubiquitinase activity (7); metal-dependent deubiquitinase activity (7); K48-linked deubiquitinase activity (7)
